Organism: Homo sapiens
Source: Enrichr library ClinVar 2025
Set type: genes associated with a disease
Resource: https://www.ncbi.nlm.nih.gov/clinvar/

Genes (11):
- TP53 (tumor protein p53)
- ATM (ATM serine/threonine kinase)
- DICER1 (dicer 1, ribonuclease III)
- GEN1 (GEN1 structure-specific endonuclease)
- BRIP1 (BRCA1 interacting DNA helicase 1)
- PALB2 (partner and localizer of BRCA2)
- BARD1 (BRCA1 associated RING domain 1)
- BRCA1 (BRCA1 DNA repair associated)
- PMS2 (PMS1 homolog 2, mismatch repair system component)
- FZR1 (fizzy and cell division cycle 20 related 1)
- BRCA2 (BRCA2 DNA repair associated)

Set: BREAST NEOPLASM
